regulation of neuronal synaptic plasticity
Homo sapiens, Harmonizome dataset GO Biological Process Annotations 2023

A process that modulates neuronal synaptic plasticity, the ability of neuronal synapses to change as circumstances require. They may alter function, such as increasing or decreasing their sensitivity, or they may increase or decrease in actual numbers. (Gene Ontology, GO_0048168)

Link: http://amigo.geneontology.org/amigo/term/GO_0048168
Set type: biological process
Association: gene-biological process associations from curated gene annotations
Measurement: association by literature curation

Genes (35):
- GRIN2A (glutamate ionotropic receptor NMDA type subunit 2A)
- PPFIA3 (PPFI scaffold protein A3)
- CLN3 (CLN3 lysosomal/endosomal transmembrane protein, battenin)
- DLG4 (discs large MAGUK scaffold protein 4)
- APOE (apolipoprotein E)
- SYNGR1 (synaptogyrin 1)
- APP (amyloid beta precursor protein)
- NOL3 (nucleolar protein 3)
- EPHB2 (EPH receptor B2)
- GRIN2C (glutamate ionotropic receptor NMDA type subunit 2C)
- SHISA6 (shisa family member 6)
- SLC8A2 (solute carrier family 8 member A2)
- MCTP1 (multiple C2 and transmembrane domain containing 1)
- SYAP1 (synapse associated protein 1)
- RAB3A (RAB3A, member RAS oncogene family)
- ACP4 (acid phosphatase 4)
- ZDHHC2 (zDHHC palmitoyltransferase 2)
- RAB3GAP1 (RAB3 GTPase activating protein catalytic subunit 1)
- GRIK2 (glutamate ionotropic receptor kainate type subunit 2)
- GRIN2D (glutamate ionotropic receptor NMDA type subunit 2D)
- GRIN2B (glutamate ionotropic receptor NMDA type subunit 2B)
- GRIN1 (glutamate ionotropic receptor NMDA type subunit 1)
- NCDN (neurochondrin)
- CAMK2B (calcium/calmodulin dependent protein kinase II beta)
- NSMF (NMDA receptor synaptonuclear signaling and neuronal migration factor)
- SHISA9 (shisa family member 9)
- DBN1 (drebrin 1)
- SHISA7 (shisa family member 7)
- NETO1 (neuropilin and tolloid like 1)
- SLC4A10 (solute carrier family 4 member 10)
- SHISA8 (shisa family member 8)
- CAMK2A (calcium/calmodulin dependent protein kinase II alpha)
- DRD2 (dopamine receptor D2)
- SYP (synaptophysin)
- RAB5A (RAB5A, member RAS oncogene family)
